Set: negative regulation of imaginal disc growth (GO:0045571)
Species: Drosophila melanogaster
Database: FlyEnrichr library GO Biological Process GeneRIF Predicted zscore
Set type: genes predicted for the term from their co-expression with genes already linked to it

Genes (17):
- Wnt5 (Wnt oncogene analog 5)
- Lam (Lamin)
- AGO1 (Argonaute-1)
- babo (baboon)
- tara (taranis)
- Vang (Van Gogh)
- Psi (P-element somatic inhibitor)
- N (Notch)
- aop (anterior open)
- kuz (kuzbanian)
- pod1 (pod1 coronin)
- Tollo (tollo)
- fs(1)h (female sterile (1) homeotic)
- Src42A (Src oncogene at 42A)
- sd (scalloped)
- psq (pipsqueak)
- jing (jing)
